Organism: Canis lupus familiaris
Source: Gene Ontology annotations
Aspect: biological process
Evidence codes: IBA biological aspect of ancestor; IEA electronic annotation; ISS sequence or structural similarity

Genes annotated directly (3):
- AICDA (activation induced cytidine deaminase): involved in, ISS
- HMCES (5-hydroxymethylcytosine binding, ES cell specific): involved in, IBA; IEA
- MLH1 (mutL homolog 1): involved in, IBA; IEA

Genes annotated directly: involved in, IEA (5):
- MCM3AP (minichromosome maintenance complex component 3 associated protein)
- PMS2 (PMS1 homolog 2, mismatch repair system component)
- POLQ (DNA polymerase theta)
- REV1 (REV1 DNA directed polymerase)
- SAMHD1 (SAM and HD domain containing deoxynucleoside triphosphate triphosphohydrolase 1)

GO term: somatic hypermutation of immunoglobulin genes
Mutations occurring somatically that result in amino acid changes in the rearranged V regions of immunoglobulins.
Identifier: GO:0016446
Synonyms: somatic hypermutation of antibody genes
Parent terms: is a somatic diversification of immune receptors via somatic mutation; is a somatic diversification of immunoglobulins
